# plasma membrane (part 1 of 7)

Organism: Mus musculus
Source: Gene Ontology annotations
Aspect: cellular component
Further genes annotated only to more specific terms: 619
Evidence codes: EXP inferred from experiment; IBA biological aspect of ancestor; IC inferred by curator; IDA direct assay; IEA electronic annotation; IGI genetic interaction; IMP mutant phenotype; IPI physical interaction; ISA sequence alignment; ISM sequence model; ISO sequence orthology; ISS sequence or structural similarity; NAS non-traceable author statement; TAS traceable author statement

The membrane surrounding a cell that separates the cell from its external environment. It consists of a phospholipid bilayer and associated proteins.

Genes annotated directly (1866):
- 2610528J11Rik (RIKEN cDNA 2610528J11 gene): located in, NAS PMID:24710541; IEA
- A530016L24Rik: located in, IDA (part of white adipocyte; part of white fat) PMID:23029450; IEA
- Abca1: located in, IDA PMID:10878804; IDA PMID:12869555; IDA PMID:15520449; ISS; 2 more
- Abca4: located in, TAS PMID:9202155; IEA
- Abca5: located in, EXP PMID:32687853; IEA
- Abca7: located in, EXP PMID:12917409; EXP PMID:20495215; EXP PMID:26260791; ISS; 2 more
- Abcb11 (ATP-binding cassette, sub-family B member 11): located in, IMP PMID:24643070; ISS; IEA; ISO
- Abcb4: located in, EXP PMID:23468132; TAS PMID:8106172; IDA PMID:8615769; ISS; 2 more
- Abcb5: located in, IDA PMID:25030174; IEA; ISO
- Abcc1: is active in, IDA PMID:12951053; IBA | located in, IDA PMID:12951053; ISS; IEA; ISO
- Abcc2: is active in, IDA PMID:16421286; IDA PMID:32753644; IBA | located in, IDA PMID:12951053
- Abcc3: is active in, IBA | located in, IDA PMID:12951053; ISO; IEA
- Abcc4: is active in, IBA | located in, IDA (part of inner medullary collecting duct) PMID:25173977; ISO; IEA; ISO PMID:25173977
- Abcc5: is active in, IMP PMID:17540771; ISO PMID:15345330 | located in, IEA; ISO
- Abcc8: is active in, IDA PMID:7502040; IGI with Kcnj11 PMID:7502040; ISO PMID:15613469 | located in, IDA PMID:16085792; IEA; ISO
- Abcc9: is active in, IDA PMID:24037327; IBA | located in, IDA PMID:16085792
- Abcg5: is active in, IBA | located in, IDA PMID:12208867; EXP PMID:18402465; IEA
- Abcg8: is active in, IBA | located in, IDA PMID:12208867; EXP PMID:18402465; IEA
- Abhd17b: is active in, IBA | located in, IDA PMID:27307232; IEA; ISO
- Abr: is active in, IBA | located in, IDA (part of macrophage; part of bone marrow) PMID:17116687
- Ace: is active in, IBA; ISO; ISS | located in, IDA PMID:23535237; ISS; IEA; ISO
- Ace2: is active in, IBA; ISO | located in, IDA PMID:23535237; ISS; IEA; ISO
- Ache: is active in, IBA | located in, IDA PMID:8626792; IEA
- Ackr3 (atypical chemokine receptor 3): located in, EXP PMID:21220100; ISS; IEA; ISO
- Ackr5: is active in, IBA | located in, IDA PMID:37554323; IEA; ISO
- Acp3: is active in, IBA | located in, EXP PMID:17638863; IDA PMID:17658863; IDA (part of growth cone; part of spinal cord; part of sensory neuron of dorsal root ganglion; part of pain receptor cell) PMID:18940592; IEA; 1 more
- Actb: located in, ISS
- Actg1: located in, ISS
- Actn2: colocalizes with, IEA; ISO | is active in, IBA
- Acvr1: is active in, IBA; ISO | located in, IDA PMID:11376112; IEA; ISO
- Acvr1b: is active in, IBA; ISO | located in, TAS PMID:9512518; TAS; IEA; ISO
- Acvr1c: is active in, IBA | located in, EXP PMID:32641645; TAS; IEA
- Acvr2a: is active in, IDA PMID:8395525; IBA | located in, EXP PMID:1646080; TAS; IEA
- Acvr2b: is active in, IBA; IEA; ISO | located in, TAS; ISS; IEA; ISO
- Adam10: is active in, IMP PMID:14993236; IMP PMID:17079736; IBA; ISO; 1 more | located in, EXP PMID:23676497; EXP PMID:26668317; EXP PMID:28068307; IDA PMID:29325091; 4 more
- Adam17: is active in, IMP PMID:14993236; IMP PMID:17169360; IMP PMID:28751722; IBA; 1 more | located in, TAS; ISS; IEA; ISO
- Adam22: is active in, ISO | located in, EXP PMID:20089912; IEA; ISO
- Adam28: is active in, IBA | located in, IDA PMID:15883027; IEA; ISO
- Adam3: is active in, IBA | located in, IDA PMID:15514464; IEA
- Adam7: is active in, IBA | located in, IDA PMID:15883027
- Adam8: located in, IDA PMID:12372841; ISS; ISO
- Adam9: is active in, IBA | located in, IDA (part of islets of Langerhans) PMID:15739225; EXP PMID:25795784; IEA; ISO
- Adcy1: is active in, IBA | located in, TAS PMID:9662407; IEA; ISS; ISO
- Adcy2: is active in, IBA | located in, IDA PMID:18164588; TAS PMID:7766992; IEA; ISS; 1 more
- Adcy3: is active in, IBA | located in, TAS PMID:7766992; TAS; IEA; ISS; 1 more
- Adcy4: is active in, IBA | located in, TAS PMID:7766992; IEA; ISO
- Adcy5: is active in, IBA | located in, IDA (part of corpus striatum) PMID:12665504; IDA PMID:18164588; TAS PMID:7766992; IEA; 1 more
- Adcy6: is active in, IBA | located in, EXP PMID:1379717; IDA PMID:20466003; EXP PMID:21670265; IEA; 1 more
- Adcy7 (adenylate cyclase 7): is active in, IBA | located in, TAS PMID:7961850; IEA
- Adcy8: is active in, IDA PMID:23292513; IBA | located in, EXP PMID:14585998; IEA; ISO
- Adcy9: is active in, IBA | located in, EXP PMID:8662814; ISS; IEA; ISO
- Add1: colocalizes with, IMP PMID:25978380; ISO | located in, IEA; ISO
- Adgra2: is active in, IBA | located in, EXP PMID:25558062; IDA PMID:28803732; IEA; ISO; 1 more
- Adgrb1: is active in, IBA | located in, IDA PMID:17960134; IDA PMID:20888903; IEA; ISO
- Adgre1: is active in, IBA | located in, IDA (part of Kupffer cell; part of liver sinusoid) PMID:23762286; ISS; IEA; ISO
- Adgre4: is active in, IBA | located in, IEA; ISA PMID:12023293
- Adgrf1: is active in, IBA; IEA; ISO | located in, IDA PMID:27759003; ISS; IEA; ISO
- Adgrf5: is active in, IBA | located in, EXP PMID:36073784; IEA; ISO
- Adgrg1: is active in, IDA PMID:31628191; IBA; IEA; ISO | located in, EXP PMID:17576745; EXP PMID:22238662; EXP PMID:27657451; IEA; 1 more
- Adgrg2: is active in, IBA; ISO | located in, ISO
- Adgrg3: is active in, IBA; ISO | located in, ISS; IEA; ISO; ISS PMID:10825203
- Adgrg5: is active in, IDA PMID:26499266; IBA | located in, IEA
- Adgrg6: is active in, IDA PMID:39087467; IBA; ISO | located in, IEA; ISO; ISO PMID:15189448
- Adgrl3: is active in, IDA PMID:36244455; IBA | located in, IDA PMID:22405201; EXP PMID:24739570; IEA; ISO
- Adgrl4: is active in, IBA | located in, EXP PMID:23871637; ISS; IEA; ISO
- Adgrv1: located in, EXP PMID:15606908; IDA (part of cochlear inner hair cell; part of organ of Corti) PMID:16775142; IDA (part of cochlear outer hair cell; part of organ of Corti) PMID:16775142; IEA
- Adipor1: is active in, IBA | located in, IDA PMID:12802337; EXP PMID:17268472; ISS; IEA; 1 more
- Adipor2: is active in, IBA | located in, IDA PMID:12802337; ISS; IEA; ISO
- Adora1: is active in, IBA; ISO PMID:25644539 | located in, IEA; ISO
- Adora2a: is active in, IBA; ISO PMID:25644539 | located in, IDA (part of mast cell) PMID:12817016; ISS; IEA; ISO
- Adora2b: is active in, IBA | located in, IDA (part of mast cell) PMID:12817016; IEA; ISO
- Adora3: is active in, IBA | located in, IMP PMID:10660615; IDA (part of mast cell) PMID:12817016; IEA
- Adrb2: is active in, IBA; ISO | located in, EXP PMID:18056263; EXP PMID:2834198; TAS; IEA; 2 more
- Afap1: is active in, IDA (part of luminal epithelial cell of mammary gland) PMID:25043309
- Ager: is active in, IBA | located in, EXP PMID:24260107; IDA PMID:27655137; ISS; IEA; 1 more
- Agrn: is active in, IBA | located in, EXP PMID:11018052; EXP PMID:11161480; IEA; ISO
- Agtr1a: is active in, IBA | located in, IDA PMID:14718562; IDA (part of blood vessel endothelial cell; part of cerebral cortex) PMID:15499027; IDA (part of blood vessel endothelial cell; part of arteriole endothelium) PMID:15499027; ISS; 2 more
- Agtr2: is active in, IBA | located in, EXP PMID:15539617; IEA
- Agtrap: is active in, IBA | located in, IDA PMID:10358057
- Ahnak: located in, IEA; ISO; ISS (part of myoblast) PMID:21940993
- Ak1: located in, IDA PMID:10557075
- Akap5 (A kinase anchor protein 5): located in, IDA (part of acinar cell; part of parotid gland) PMID:20164376; TAS; IEA; ISS; 1 more
- Akt1: is active in, ISO | located in, IDA (part of skin) PMID:15775979; EXP PMID:19028694; IDA PMID:20333297; IDA PMID:22750946; 7 more
- Akt2: located in, IMP PMID:21907143; TAS; IEA; ISO PMID:17202487
- Akt3: located in, ISO; ISO PMID:17202487
- Aktip: located in, ISS; IEA; ISO; ISO PMID:14749367
- Alcam: is active in, IBA | located in, EXP PMID:15345243; EXP PMID:16914752; EXP PMID:23169771; EXP PMID:9209500; 3 more
- Aldh3b1: is active in, IBA | located in, IDA PMID:25286108; IEA
- Aldh3b3: is active in, IBA | located in, IDA PMID:25286108; IEA
- Aldh7a1: is active in, ISS; ISO | located in, ISS; IEA; ISO
- Aldoa: located in, IDA (part of erythrocyte) PMID:18698006
- Alk: is active in, IBA; ISO | located in, ISO; ISS; IEA; ISS PMID:9053841; 1 more
- Alox15: is active in, IBA | located in, IDA PMID:11278875; IEA
- Alpl: is active in, IBA; IEA; ISO | located in, IDA (part of liver) PMID:10787428; IDA (part of CNS neuron (sensu Vertebrata)) PMID:7533563; ISS; IEA; 1 more
- Amfr: located in, ISS PMID:10456327
- Amhr2: is active in, IBA; ISO | located in, TAS PMID:8895659; IEA; ISO; ISO PMID:11960012
- Amigo1: located in, EXP PMID:21983541; EXP PMID:22056818; IEA
- Ank (progressive ankylosis): is active in, IBA | located in, IDA PMID:10894769; ISS; IEA; ISO
- Ank2: located in, NAS (part of cardiac muscle cell) PMID:17178715; IMP PMID:18832177; EXP PMID:19007774; IDA (part of cardiac muscle cell; part of heart) PMID:20489164; 2 more
- Ankrd24 (ankyrin repeat domain 24): located in, IDA PMID:35175278; IEA
- Anks4b: is active in, IBA | located in, IDA (part of epithelial cell; part of lung) PMID:15461667; IDA (part of epithelial cell; part of metanephros) PMID:15461667; IDA (part of epithelial cell; part of pancreas) PMID:15461667; IDA (part of epithelial cell; part of cochlea) PMID:15461667; 2 more
- Ano1: is active in, IBA | located in, IDA PMID:18585372; IDA PMID:20056604; IDA PMID:22075693; IDA PMID:28561733; 3 more
- Ano10: is active in, IBA | located in, IDA PMID:20056604; IEA; ISO
- Ano2: is active in, IBA | located in, IDA PMID:19474308; IDA PMID:20056604; TAS; IEA; 1 more
- Ano6: is active in, IBA | located in, IDA PMID:30785399; IEA; ISO
- Ano7: is active in, IBA | located in, ISS; IEA; ISO; ISO PMID:14981236
- Ano9: is active in, IBA | located in, IDA PMID:29604966; IDA PMID:36330924; IEA; ISO
- Anpep: is active in, IBA | located in, EXP PMID:8805662; IEA; ISO
- Antxr1: is active in, IBA; IEA; ISO | located in, ISS; IEA; ISO; ISO PMID:11559528
- Anxa1: is active in, IBA | located in, EXP PMID:14506282; EXP PMID:21245195; ISS; IEA; 1 more | part of, IMP PMID:19095957
- Anxa2 (annexin A2): is active in, IBA | located in, IDA PMID:3126079; IEA; ISO; ISO (part of ureteric bud) PMID:23525114
- Anxa7: is active in, IBA | located in, IDA (part of astrocyte) PMID:14644162; ISO; IEA
- Aoc3: is active in, IBA | located in, IDA PMID:14968297; ISS; IEA; ISO
- Ap2a2: is active in, IEA; ISO | located in, EXP PMID:14530274; EXP PMID:17035303; IEA
- Ap2b1: is active in, IEA; ISO | located in, IEA
- Apbb1: located in, EXP PMID:17121854; IEA; ISO
- Apbb1ip: is active in, IBA | located in, IDA PMID:17403904; IEA; ISO
- Apc: colocalizes with, ISO | located in, ISS; IEA; ISO
- Aph1b: located in, TAS; ISS
- App: colocalizes with, ISO | is active in, IBA | located in, IDA PMID:15009636; EXP PMID:26260791; IEA; ISO
- Appl2: located in, IDA PMID:27219021; ISS; IEA; ISO
- Aqp1: is active in, IBA | located in, TAS PMID:11066060; IDA (part of blood vessel endothelial cell; part of lung vascular element) PMID:11078688; IDA (part of endothelial cell; part of cornea endothelium) PMID:11891232; IDA (part of erythrocyte) PMID:12133842; 6 more
- Aqp11: is active in, IBA | located in, IDA PMID:21118806; ISS; ISO
- Aqp2: is active in, IBA | located in, IC PMID:10191086; IDA PMID:10191086; IDA PMID:16735444; ISS; 2 more
- Aqp3: is active in, IBA | located in, TAS PMID:11066060; IDA (part of epithelial cell) PMID:12042359; ISS; IEA; 1 more
- Aqp4 (aquaporin 4): is active in, IBA | located in, TAS PMID:11066060; IDA (part of muscle cell; part of skeletal muscle tissue) PMID:16582023; IDA PMID:18286643; IDA PMID:18718702; 3 more
- Aqp5 (aquaporin 5): is active in, IBA | located in, TAS PMID:11066060; IDA (part of corneal epithelial cell; part of cornea epithelium) PMID:11891232; IDA (part of epithelial cell) PMID:12042359; ISS; 1 more
- Aqp6: located in, TAS PMID:11066060
- Aqp7: is active in, IBA | located in, TAS PMID:11066060; EXP PMID:15746100; EXP PMID:17077387; IDA PMID:25643985; 2 more
- Aqp8: is active in, IBA | located in, TAS PMID:11066060; EXP PMID:14512882; IDA PMID:15647389; IDA PMID:15859952; 2 more
- Aqp9: is active in, ISS; IBA; IEA; ISO | located in, TAS PMID:11076855; IEA; ISO
- Ar: located in, IDA PMID:18468998
- Arf4: is active in, IBA | located in, IDA PMID:8947846
- Arf5: is active in, IBA | located in, IDA PMID:8947846; IEA; ISO
- Arf6: is active in, IBA; ISO | located in, EXP PMID:29420262; IDA PMID:8947846; IEA; ISO
- Arhgap1: located in, IDA (part of macrophage; part of bone marrow) PMID:15860730
- Arhgap17: is active in, IBA | located in, IDA PMID:22750946; IEA; ISO
- Arhgap21: located in, IDA (part of brain microvascular endothelial cell) PMID:24792215; ISO
- Arhgap33: located in, IDA PMID:12773384; IEA
- Arhgap35 (Rho GTPase activating protein 35): located in, EXP PMID:11044403; IEA
- Arhgef25: is active in, IBA | located in, IDA PMID:18541910; IEA
- Arhgef7: located in, IDA PMID:21828338
- Arl6ip5: is active in, IPI with Slc1a1 PMID:18799673 | located in, ISS; IEA; ISO
- Arpc2: located in, IDA PMID:22689987
- Arrdc1: located in, ISO; ISS; IEA
- Arrdc4: is active in, IBA | located in, EXP PMID:19605364; IDA PMID:27462458; ISO; IEA
- Arsa: located in, IDA PMID:12080020
- Arvcf: is active in, IBA | located in, IDA PMID:11058098; IEA; ISO
- Asah2: is active in, IBA | located in, EXP PMID:11591392; IDA PMID:12921776; IDA PMID:16126722; IEA; 1 more
- Asap1: is active in, IDA PMID:9819391; IBA | located in, ISO
- Asic1: is active in, IDA PMID:21036899; IBA; ISO | located in, IDA PMID:11854527; EXP PMID:11988176; ISS; IEA; 1 more
- Asic2: is active in, IBA; ISO; IEA | located in, IDA PMID:11306621; IDA PMID:11854527; EXP PMID:15537887; IEA; 1 more
- Asic3: is active in, IBA; ISO; IEA | located in, IDA PMID:11854527; ISO; ISS; IEA
- Asic5: is active in, IDA PMID:22735174; IBA; ISO; IEA | located in, ISS; IEA; ISO
- Astl: located in, IDA PMID:22206759; IEA
- Astn1: located in, EXP PMID:20573900; EXP PMID:8602532; IEA
- Atp11a: is active in, IBA | located in, EXP PMID:29799007; ISS; IEA; ISO
- Atp1a1: is active in, IDA PMID:17408578; ISO | located in, IDA PMID:10468580; IDA (part of blastoderm cell; part of 4-8 cell stage embryo) PMID:10837135; IDA (part of blastoderm cell; part of embryo) PMID:10837135; IDA (part of blastoderm cell; part of compacted morula) PMID:10837135; 2 more
- Atp1a2: is active in, IDA PMID:21731499; IBA | located in, ISS; IEA; ISO
- Atp1b1: located in, IDA (part of blastoderm cell; part of compacted morula) PMID:10837135; IDA (part of blastoderm cell; part of inner cell mass) PMID:10837135; IEA; ISO
- Atp1b2: located in, IMP (part of astrocyte; part of central nervous system) PMID:28373281; IEA
- Atp2b1: is active in, IBA | located in, TAS PMID:12660151; ISS; IEA; ISO
- Atp2b2: is active in, IBA | located in, IDA PMID:17234811; TAS; ISS; IEA; 1 more
- Atp2b4: is active in, IBA | located in, TAS PMID:12660151; IEA; ISO
- Atp4a: is active in, IBA | located in, IDA PMID:7762614; IEA
- Atp4b: located in, ISS; IEA; ISO PMID:7762614
- Atp6v0a2: is active in, IBA | located in, EXP PMID:16415858; IEA; ISO
- Atp6v1a: located in, IDA PMID:16177003
- Atp6v1b2: is active in, IBA | located in, IDA PMID:16177003
- Atp6v1c1: located in, IDA PMID:16177003
- Atp6v1g1: located in, IDA PMID:16177003; IEA; ISO
- Atp6v1g3: located in, IDA PMID:17360703; ISO; IEA
- Atp7a: is active in, IBA | located in, IDA (part of fibroblast) PMID:10332039; IDA PMID:27337370; IEA; ISO
- Atp8a1: is active in, IBA | located in, EXP PMID:27287255; IEA; ISO
- Atp8a2: is active in, IBA | located in, EXP PMID:24413176; IEA; ISO
- Atp8b1: is active in, IBA | located in, IDA PMID:20510206; IDA (part of pulmonary alveolar type 2 cell) PMID:20852622; IEA; ISO
- Axin1: is active in, IBA | located in, IDA PMID:10330403; NAS PMID:11336703; IDA PMID:12138115; IDA PMID:16815997; 2 more
- B4galt1: located in, IDA (part of adipocyte) PMID:11375348; IDA PMID:2503706; IEA; ISO | is active in, IMP PMID:27553271
- Bace1: is active in, IMP PMID:17099708; IBA | located in, IDA PMID:29325091; ISS; IEA; ISO
- Bace2: is active in, IBA | located in, IDA PMID:21907142; IEA; ISO
- Baiap2 (brain-specific angiogenesis inhibitor 1-associated protein 2): is active in, IDA PMID:24076653; IBA | located in, IEA; ISO
- Bcam: is active in, IBA; IEA; ISO | located in, IDA PMID:10630290; ISS; IEA; ISO; 1 more
- Bcar1: colocalizes with, IBA; ISO
- Bcr (BCR activator of RhoGEF and GTPase): is active in, IBA | located in, IDA (part of macrophage; part of bone marrow) PMID:17116687
- Best1: is active in, IBA | located in, EXP PMID:23021213; EXP PMID:29121962; ISS; IEA; 1 more
- Best3: is active in, IBA | located in, EXP PMID:18414923; IDA PMID:18414923; IEA
- Bfsp1: located in, IDA PMID:19029034; IEA; ISO
- Bmp2: is active in, IDA PMID:7798324 | located in, ISO
- Bmpr1b: is active in, IBA | located in, IC PMID:14523231; IDA PMID:24129431; EXP PMID:26105076; IEA; 1 more
- Bmpr2: is active in, IDA PMID:21976273; IDA PMID:23041979; IBA; ISO | located in, IDA (part of smooth muscle cell; part of uterus) PMID:23676498; IDA (part of decidual cell) PMID:23676498; ISS; IEA; 1 more
- Boc: located in, TAS; IEA; ISO; ISA PMID:11782431
- Braf: is active in, IBA | located in, IDA (part of early embryonic cell (metazoa); part of embryo) PMID:15736129; IEA; ISO
- Bsg: is active in, IBA; ISO | located in, EXP PMID:11273674; EXP PMID:12601063; IDA PMID:25957687; IMP PMID:11273674; 3 more
- Bsnd (barttin CLCNK type accessory beta subunit): located in, IDA PMID:11734858
- Btk: is active in, IBA; ISO | located in, EXP PMID:11120822; IEA; ISO
- Btla: is active in, IBA | located in, IDA PMID:12796776; TAS; IEA; ISO
- C1qtnf5: is active in, IBA | located in, IDA (part of epithelial cell; part of lens) PMID:17122142; IDA (part of pigmented retinal epithelium) PMID:17122142
- C2cd5: is active in, IBA | located in, IDA PMID:21907143; TAS; IEA; ISO
- C6: located in, NAS PMID:30552328
- C7: located in, NAS PMID:30552328
- C8a: is active in, ISO | located in, NAS PMID:30552328; IEA; ISO
- C8b: is active in, ISO | located in, NAS PMID:30552328
- C8g: is active in, ISO | located in, NAS PMID:30552328
- C9: is active in, ISO | located in, NAS PMID:30552328; ISS; IEA; ISO
- Ca15: is active in, IBA | located in, IDA PMID:16083424
- Ca4: is active in, IBA | located in, IDA PMID:16083424; ISS; IEA; ISO
- Cacfd1: is active in, IDA PMID:39694922 | located in, EXP PMID:29288152; IEA; ISO
- Cacna1c: located in, EXP PMID:14609949; IDA (part of interneuron; part of hippocampus) PMID:15090038; IDA (part of pyramidal neuron; part of hippocampus) PMID:15090038; IDA (part of GABAergic neuron; part of hippocampus) PMID:15090038; 8 more
- Cacna1d: located in, IDA PMID:10468580; IC PMID:12900400; IDA (part of sinoatrial node) PMID:18832177; IDA (part of cardiac muscle cell; part of cardiac muscle tissue of atrium) PMID:21859974; 2 more
- Cacna1e: is active in, IMP PMID:11923483
- Cacna1g: located in, IDA PMID:11230107; IDA (part of sinoatrial node) PMID:16690884; IEA; ISO
- Cacna2d1: is active in, IMP PMID:11923483 | located in, TAS; ISS; IEA; ISO
- Cacnb4 (calcium channel, voltage-dependent, beta 4 subunit): located in, TAS; ISO
- Cacng1: located in, ISS
- Cacng7: located in, TAS; ISS; IEA
- Cadm1: is active in, IBA | located in, EXP PMID:12826663; IDA (part of CNS neuron (sensu Vertebrata); part of cerebral cortex) PMID:15707673; EXP PMID:19752223; EXP PMID:20739279; 3 more
- Cadm2: located in, IDA PMID:39327467; IEA
- Cadm3: located in, EXP PMID:14659875; EXP PMID:15741237; EXP PMID:15893517; EXP PMID:33889941; 3 more
- Calcrl: colocalizes with, ISO | is active in, IBA; ISO | located in, ISS; IEA; ISO
- Calhm1: is active in, IBA | located in, IDA PMID:33788965; TAS; ISS; IEA; 1 more
- Calhm2: is active in, IBA | located in, IDA PMID:29180673; IEA
- Calhm3: is active in, IBA | located in, IDA PMID:33788965; TAS
- Calhm5: is active in, IBA | located in, IDA PMID:41894331; IEA; ISO
- Calhm6: is active in, IBA | located in, EXP PMID:21059856; EXP PMID:36861806; IEA; ISO
- Camk1g: located in, IDA PMID:12637513; IEA
- Camk2a (calcium/calmodulin-dependent protein kinase II alpha): located in, IDA PMID:35288568
- Capn3: located in, IDA (part of muscle tissue) PMID:18676612; ISO
- Card11: is active in, IBA | located in, IDA (part of CD4-positive, alpha-beta T cell) PMID:12867038; TAS; IEA; ISO
- Casp8: located in, IDA PMID:10638761; IEA
- Casr: is active in, IDA PMID:15347804; IBA; ISO | located in, ISS; IEA; ISO
- Cass4: colocalizes with, IBA
- Catsper1: located in, IDA PMID:11595941; IEA
- Cav1: is active in, IDA PMID:11100121; ISO | located in, IDA (part of liver) PMID:10787428; IDA PMID:11884617; IDA (part of endothelial cell; part of heart) PMID:12138167; IDA (part of endocardial lining) PMID:12138167; 12 more
- Cav2 (caveolin 2): located in, IDA PMID:11884617; IDA (part of endothelial cell; part of heart) PMID:12138167; IDA (part of endocardial lining) PMID:12138167; ISO; 2 more
- Cav3: located in, IDA (part of cell of skeletal muscle; part of skeletal musculature) PMID:14600260; IDA PMID:15277200; IDA PMID:17164264; IDA (part of cell of skeletal muscle; part of skeletal muscle tissue) PMID:17200204; 5 more
- Cavin1: located in, EXP PMID:18056712; EXP PMID:18191225; IEA; ISO
- Cavin4: located in, IDA PMID:24567387; IDA PMID:26497963; IEA; ISO
- Cbarp: is active in, IBA | located in, IDA PMID:24751537; IEA
- Cbl: is active in, IDA PMID:15383614; IBA; ISO | located in, IEA; ISO
- Ccdc198: located in, IEA; ISO | part of, IDA PMID:37248239
- Ccn5 (cellular communication network factor 5): located in, IDA PMID:9742130
- Ccnyl1: is active in, IBA | located in, EXP PMID:26305884; IDA PMID:26590424; IEA; ISO
- Ccr10: located in, IEA; ISS PMID:10781587
- Ccr2 (C-C motif chemokine receptor 2): is active in, ISO | located in, TAS PMID:20234092; EXP PMID:8996246; ISS; IEA; 1 more
- Ccr3: is active in, IEA; ISO | located in, IEA; ISO
- Ccr6: located in, EXP PMID:23765988; IEA; ISO
- Ccr7: located in, IDA PMID:21051556; IEA; ISO
- Cd14: located in, EXP PMID:21821728; EXP PMID:8612135; IEA; ISO
- Cd160: is active in, IBA; ISO | located in, IDA PMID:16177084; EXP PMID:22801499; EXP PMID:25711213; ISS; 2 more
- Cd164: located in, ISS; IEA; ISO; ISO PMID:10491205
- Cd177: located in, EXP PMID:25359465; IEA; ISO
- Cd180 (CD180 antigen): is active in, IBA; IEA; ISO | located in, IEA; ISO
- Cd19: is active in, IBA; ISO | located in, EXP PMID:12387743; EXP PMID:20101619; IDA PMID:7543183; TAS; 2 more
- Cd1d1 (CD1d1 antigen): located in, EXP PMID:11754812; IEA; ISO
- Cd2: located in, IDA PMID:1383383; EXP PMID:2440689; IEA; ISO
- Cd207: located in, ISS PMID:11978773
- Cd22 (CD22 antigen): located in, IPI with UniProtKB:P78324 PMID:11606382; ISS; IEA; ISO
- Cd247: is active in, ISO | located in, IDA PMID:24638062; EXP PMID:9575182; ISO; IEA; 1 more
- Cd248: located in, ISO PMID:11559528
- Cd24a: located in, IDA (part of neuroblast (sensu Vertebrata)) PMID:11978835; TAS; IEA
- Cd27: is active in, IDA PMID:9366422; IEA; ISO | located in, ISS; IEA
- Cd28: is active in, ISO | located in, EXP PMID:27460989; ISO; IEA
- Cd2ap: is active in, IBA | located in, IDA (part of podocyte) PMID:15924139; IEA; ISO
- Cd300a: is active in, IBA | located in, IDA PMID:12874256; IDA PMID:12893283; IEA
- Cd300c2: is active in, IBA | located in, IDA PMID:12874256; IDA PMID:12893283; IEA; ISS PMID:11549249
- Cd300ld: is active in, IBA | located in, IDA (part of macrophage) PMID:17543387; IEA
- Cd320: is active in, IMP PMID:23430977; IBA | located in, ISO; ISS; IEA
- Cd36: is active in, ISO | located in, IDA PMID:15496455; IDA PMID:20582536; EXP PMID:23395392; EXP PMID:30605677; 3 more
- Cd3e: is active in, ISO | located in, IDA (part of Purkinje cell; part of cerebellar cortex; part of dendritic spine; part of Purkinje cell; part of cerebellar cortex) PMID:17502348; IDA (part of Bergmann glial cell; part of cerebellar cortex) PMID:17502348; EXP PMID:24470497; ISO; 1 more
- Cd4: is active in, ISO | located in, IDA PMID:14517216; IDA PMID:3262426; ISO; ISS; 1 more
- Cd40: located in, IDA PMID:20614026; IEA; ISO
- Cd44: is active in, IBA | located in, EXP PMID:17403031; IDA (part of epithelial cell; part of duodenum) PMID:18085615; EXP PMID:25065622; IDA (part of prostate epithelium) PMID:9374396; 2 more
- Cd47: is active in, IBA | located in, IDA PMID:14634079; TAS; IEA; ISO
- Cd48: located in, EXP PMID:1383383; IEA; ISO
- Cd5: is active in, IBA; ISO | located in, ISO; IEA
- Cd53: is active in, IBA; IEA; ISO | located in, IDA PMID:22847234; EXP PMID:31748347; EXP PMID:36542833; IEA
- Cd59a: is active in, IBA; ISO | located in, IDA PMID:11471050; ISS; IEA
- Cd59b: is active in, IBA; ISO | located in, IDA PMID:11485913; ISS; IEA
- Cd5l: is active in, IBA | located in, IDA PMID:25284781
- Cd6: is active in, IBA | located in, EXP PMID:16914752; ISS; IEA; ISO
- Cd68: is active in, IBA | located in, IDA (part of alveolar macrophage; part of splenic macrophage; part of bone marrow macrophage; part of dendritic cell) PMID:21572087; IEA; ISO
- Cd69: is active in, IBA; IEA; ISO | located in, EXP PMID:38540778; IEA
- Cd70: is active in, IDA PMID:9366422; IDA PMID:9620608; IBA; ISO | located in, IEA; ISO
- Cd74 (CD74 antigen (invariant polypeptide of major histocompatibility complex, class II antigen-associated)): located in, IDA PMID:11854359; TAS PMID:7679955; IMP PMID:8098731; IDA PMID:8294875; 4 more
- Cd79a: is active in, IEA; ISO | located in, TAS; IEA
- Cd79b: is active in, IEA; ISO | located in, TAS; IEA; ISO
- Cd80 (CD80 antigen): is active in, ISO | located in, EXP PMID:16339518; IEA; ISO
- Cd81 (CD81 antigen): is active in, IBA | located in, EXP PMID:23213457; ISS; IEA; ISO
- Cd82: is active in, IBA | located in, EXP PMID:34530889; IEA; ISO
- Cd83: is active in, IDA PMID:36875129 | located in, IEA
- Cd8a: located in, IDA PMID:22081144; ISS; IEA; ISO
- Cd8b1: located in, IDA PMID:22081144; IEA; ISO
- Cd9: is active in, IBA | located in, EXP PMID:10518536; IDA PMID:10634791; TAS PMID:11805154; EXP PMID:23213457; 2 more
- Cd93: is active in, IBA; ISO | located in, IDA PMID:11465094; EXP PMID:38441970; IEA; ISO
- Cdc42: is active in, IBA | located in, IDA PMID:21828338; EXP PMID:22461490; IDA PMID:25217619; EXP PMID:30185885; 3 more
- Cdc42ep5: is active in, IBA | located in, IDA PMID:11035016
- Cdh1: is active in, ISO | located in, IDA PMID:11197537; IDA PMID:12060406; IDA PMID:15023525; IDA (part of islets of Langerhans) PMID:15739225; 17 more
- Cdh11: located in, IDA PMID:12139922; TAS; IEA
- Cdh13 (cadherin 13): located in, IDA PMID:12060406; EXP PMID:27834691; IEA; ISO
- Cdh16: is active in, IBA | located in, IDA PMID:15023525; IEA
- Cdh17: located in, TAS PMID:10906147; IDA PMID:15023525; IEA
- Cdh2: located in, IDA (part of mesenchymal cell) PMID:17507657; EXP PMID:17988630; IDA PMID:26403541; IDA PMID:9655503; 2 more
- Cdh3: located in, IDA PMID:12060406; IEA; ISO
- Cdh4: located in, IDA (part of fibroblast) PMID:8270638; IEA; ISO
- Cdh5: located in, EXP PMID:19635461; IDA PMID:25978380; TAS; IEA; 1 more
- Cdh6: located in, IDA PMID:12139922; IEA; ISO
- Cdhr1: is active in, IBA | located in, IDA (part of retinal cone cell; part of retina) PMID:11738025; IDA (part of retinal rod cell; part of retina) PMID:11738025; IEA
- Cdk16: located in, IDA PMID:26305884; IEA; ISO
- Cdk5r1: located in, TAS; ISS; IEA
- Cdon: located in, IEA; ISO PMID:11782431
- Ceacam1: is active in, IBA | located in, EXP PMID:1633107; EXP PMID:19008452; IDA PMID:22179047; EXP PMID:8380065; 2 more
- Celsr2: is active in, IBA | located in, IDA PMID:16484285; IEA; ISO PMID:19474315
- Cemip2: located in, EXP PMID:28246172; ISS; IEA; ISO
- Cftr: is active in, IBA | located in, EXP PMID:20231442; EXP PMID:22265409; IDA (part of type B pancreatic cell) PMID:24885604; ISS; 2 more
- Cgas: located in, IDA PMID:30827685; IEA; ISO
- Chic2: is active in, IBA | located in, IDA PMID:11257495; IEA; ISO
- Chmp2b: colocalizes with, IEA; ISO | located in, ISO
- Chp2: is active in, IBA | located in, ISS; IEA; ISO; ISO PMID:12226101
- Chrm2: is active in, IBA; ISO | located in, IEA; ISS; ISO
- Chrm3: is active in, IMP PMID:16753580; IDA PMID:20440069; IBA | located in, TAS; IEA; ISS; ISO
- Chrna1: is active in, IBA | located in, IDA PMID:12388596; ISS; IEA; ISO
- Chrna10: is active in, ISO | located in, ISO; IEA
- Chrna4: is active in, IBA | located in, IDA PMID:15741168; IDA PMID:26276394; IEA

Identifier: GO:0005886
Synonyms: cell membrane; cellular membrane; cytoplasmic membrane; plasmalemma
Parent terms: is a membrane; part of cell periphery
Child terms with annotated genes: cornified envelope (66); immunological synapse (53); phagocytic cup (35); external side of plasma membrane (490); cytoplasmic side of plasma membrane (183); lateral plasma membrane (82); extrinsic component of plasma membrane (131); leading edge membrane (212); cell trailing edge membrane (2); growth cone membrane (9); sarcolemma (186); cell body membrane (41); tetraspanin-enriched microdomain (10); sperm plasma membrane (24); plasma membrane region (1599); plasma membrane protein complex (658); apical plasma membrane urothelial plaque (4)
